# autosomal recessive intellectual developmental disorder 71

Organism: Rattus norvegicus
Source: Alliance of Genome Resources disease annotations
Evidence codes: IEA electronic annotation

An autosomal recessive intellectual developmental disorder that has material basis in homozygous mutation in the ALKBH8 gene on chromosome 11q22.

Associated genes (1):
- Alkbh8 (alkB homolog 8, tRNA methyltransferase): implicated via orthology, IEA based on ALKBH8 (Hsa)

Identifier: DOID:0081232
Synonyms: ALKBH8-RELATED CONDITION; autosomal recessive mental retardation 71; MRT71
Parent terms: is a autosomal recessive intellectual developmental disorder
